Organism: Homo sapiens
Source: Enrichr library Reactome 2022
Set type: genes taking part in a curated pathway
Resource: https://reactome.org/download-data

Genes (137):
RPS3, GNL3, RPS21, RPL37, POM121, RPL37A, RPS4X, NUP107, RPL9, RPL19, BLOC1S6, NUP50, FAU, RPS6, RPL32, RPS28, NUP58, MRPL13, NUP54, RPL29, NUP133, POLR2J, PBRM1, RPS25, RPL27A,
NUP160, NUP88, RPL28, POLR2L, POLR2I, RPLP0, RNASE7, GTF2F1, POLR2B, RPS4Y1, HSP90AA1, RPL11, POM121C, NUP214, RPS8, RPS7, RPL23A, POLR2F, IPO5, RPS14, POLR2D, RPLP2, RPS9, RPS20, RPS24,
RSL24D1, NUP155, NUP93, SEC13, RPS3A, AAAS, RPS27, POLR2A, RPS15, RPSA, RPL41, NUP35, RPL31, RPS2, RPS4Y2, RPL39L, UBA52, NUP62, NUP205, NUP98, RPS5, RPL10L, NUP188, RPS13, TPR,
RPL22L1, RPLP1, RPL10A, POLR2G, SEH1L, RPL7A, RPL26, NUP43, RPL38, RPS27A, RPS16, RPS11, RPL14, POLR2C, RPS19, POLR2H, NUP42, RPL21, RPS17, RPS29, RPL6, RPS15A, RPL15, RPL36AL, RPL13A,
RPL8, RPL5, RPL23, RPL7, NUP37, RPL34, NUP85, RPS12, RPL3, RPS23, RPS27L, RPS10, RPL18A, RPL3L, PARP1, RPL35, NUP153, GTF2F2, RPL22, DNAJC3, RPL39, NDC1, GRSF1, RPL4, POLR2E,
RPL30, RPL18, RANBP2, RPL27, RPL36, RPL35A, RPL12, RPL36A, NUP210, POLR2K, XK, RPL26L1

Set: Influenza Viral RNA Transcription And Replication R-HSA-168273
